Organism: Homo sapiens
Source: miEAA, miRPathDB GO Biological process mature

microRNAs (4):
- hsa-miR-647
- hsa-miR-4700-5p
- hsa-miR-378a-3p
- hsa-miR-604

microRNA set: positive regulation of neuron migration
